Organism: Homo sapiens
Source: Enrichr library PFOCR Pathways 2023
Set type: genes read from a pathway figure of a published paper
Resource: https://pfocr.wikipathways.org/

Genes (26):
ALDOC, ACYP2, ENO2, PGAM2, PGK2, TPI1, GCK, PKLR, PFKL, ALDOA, FBP2, FBP1, G6PC1, PGAM1, PFKM, ENO1B, GPI, ALDOB, GAPDH-PS15, GAPDH, PFKFB3, PGK1, ENO1, ACYP1, PIGQ,
PFKP

Gene list: PMC2673422 F6
Study: PMC2673422
